Organism: Homo sapiens
Source: MSigDB 2026.2.Hs, GO biological process

Members (6):
- FYCO1 (FYVE and coiled-coil domain autophagy adaptor 1)
- KIFAP3 (kinesin associated protein 3)
- KIF3A (kinesin family member 3A)
- KIF13A (kinesin family member 13A)
- MAPT (microtubule associated protein tau)
- KIF3B (kinesin family member 3B)

Gene set: GOBP_PLUS_END_DIRECTED_ORGANELLE_TRANSPORT_ALONG_MICROTUBULE
plus-end-directed organelle transport along microtubule
Exact source: GO:0072386
